GO0032753 positive regulation of interleukin 4 production
Homo sapiens, miEAA, miRWalk GO mature

microRNAs (11):
hsa-mir-31, hsa-miR-138-5p, hsa-miR-615-3p, hsa-miR-1-3p, hsa-miR-125a-5p, hsa-miR-218-5p, hsa-miR-7-5p, hsa-miR-132-3p, hsa-miR-92a-3p, hsa-miR-31-5p, hsa-miR-335-5p
